Nephron progenitor cell, Kidney
Mus musculus, CellMarker 2.0

Papers: Single cell regulatory landscape of the mouse kidney highlights cellular differentiation programs and disease targets. Nature communications 2021 (PMID 33859189)
Tissue: Kidney
Condition: normal

Marker genes (2):
- Cited1 (Cbp/p300-interacting transactivator with Glu/Asp-rich carboxy-terminal domain 1): experiment (PMID 33859189)
- Uncx (UNC homeobox): experiment (PMID 33859189)
